# Neural cells, Organoids

Organism: Homo sapiens
Source: singleCellBase
Tissue: Organoids

Markers, PMID 31956040 (3):
SOX2, PAX6, CDH6

Markers, PMID 31956040 (4):
- ELAVL4 (ELAV like RNA binding protein 4)
- NEUROG1 (neurogenin 1)
- NEUROG2 (neurogenin 2)
- NHLH1 (nescient helix-loop-helix 1)

Markers, PMID 31956040 (3):
CDH6, PAX6, SOX2

Markers, PMID 31956040 (4):
- ELAVL4 (ELAV like RNA binding protein 4)
- NEUROG1 (neurogenin 1)
- NEUROG2 (neurogenin 2)
- NHLH1 (nescient helix-loop-helix 1)

Papers: Self-Organizing 3D Human Trunk Neuromuscular Organoids
